# GTEx AdiposeTissue 20-29 vs 50-59

Organism: Homo sapiens
Source: Harmonizome dataset GTEx Tissue-Specific Aging Signatures
Set type: tissue sample
Association: gene-tissue sample associations by differential expression of gene across tissue samples
Measurement: gene expression by RNA-seq

aging signature described by "GTEx [Tissue] [Background Age] vs [Sample Age]" (Genotype Tissue Expression)

Increased expression (250):
EYA4, PYHIN1, EDA2R, ZMAT3, LMO3, RADX, PTCHD4, LNCTAM34A, TUBG2, OSBPL7, MAP3K12, SMOC2, TNFRSF14, TBX19, ZBTB25, GALNT8, APOBEC3F, CHIC1, BTN2A2, GAS6-DT, HOXD9, LRRC37B, ZNF439, CROT, ACSS1,
PDE7A, TSC22D1-AS1, CCDC30, EFCAB7, FCHSD1, CEP44, CEP131, HLA-F-AS1, IFFO1, APOBEC3D, IKBKB, GRAMD2B, DDB2, PARP12, ABCB5, CCDC9B, SETDB2, LCA5, BTN2A1, KIAA0753, ASXL3, ZNF284, ANKRD13D, IRF3, LOC124900964,
UAP1L1, SLF1, ATP10D, ZC2HC1A, CACNB1, RSRP1, HSF4, CLK1, C12orf76, LY9, SAXO4, TRIM3, CPEB1, RSBN1L, CD40LG, ZNF675, FBXO44, ZNF224, TRIM38, COL16A1, MIR34AHG, ZNF836, CXXC1, ERCC6, SYNGR1,
CDIN1, CCDC14, SFI1, SRRM3, LAT, NR2F2, ZKSCAN2-DT, MRNIP, MATN1-AS1, VILL, FLT3LG, ACSL6-AS1, RERG, CEP164, CLEC2D, ZNF273, TRAPPC2, RABL2A, RASSF9, FZD1, LINC01315, HAGHL, GAS6, CIITA, IFT81,
EOMES, PDLIM2, GIMAP2, APOBEC3G, ANKZF1, SH2B1, ART4, EPG5, DOK4, NBEAP2, MARVELD1, ZNF227, ZNF519, TRAT1, CDKN2A, ENO2, ZBED8, HOXD10, FGD6, ZSWIM5, NAPB, ZNF785, ZFP14, ZNF678, SETBP1,
NPRL2, TRMT10B, SH2D1A, LINC01772, CBFA2T2, SLC6A12-AS1, XRCC3, FGF14, ARHGAP12, INTS6L, SETD4, HLA-DPB1, FAM227B, DPH7, GDF15, CXCR4, PRR14, ANKRD39, ASB16-AS1, LRCH3, FAM111A, CEP162, RUNX1T1, INPP5B, SEPTIN1,
TBX21, C19orf44, DLG3, RICTOR, MHENCR, TRAF5, ZNF585A, NFYB, CASP10, ZNF254, ZNF619, KLRF1, MATK, LEAP2, RUNX2, C5orf34, ZFP37, SLC26A11, HNRNPA1L2, DFFB, LDAF1, SSH3, SPOP, LINC01474, DGKE,
TRIM22, CUZD1, TJAP1, MSANTD2, ANKAR, SHFL, RAD9A, ACTA2-AS1, C2orf81, GNB3, KRTCAP3, EEIG1, CIRSR, PNISR, DMAP1, STARD3, PCNX2, FCRL6, ANKMY1, SLC15A2, ZNF346, AADAT, TTC14, LRCH2, MOV10,
PRRT2, HDAC7, MICU3, XYLT2, CCN2, LURAP1, FAM117B, NALCN, THEMIS, TTLL3, MEX3B, ZSCAN26, WDFY3-AS2, RCBTB1, ZNF248, ZNF624, ANKRD23, MTF2, STAT2, FAM76B, LEPR, C2CD5, ANKS3, CFAP91, EHMT2,
PLA2G4B, KIAA0930, KIAA1755, ZMYM6, ULK3, UNK, PTPN9, ZNF90, FAM24B, ERBB2, APOBEC3H, YJU2B, DHX58, GPATCH1, AGAP2-AS1, FAM193B, KCNK2, BIVM, HLA-F, UBN2, SUDS3, LPCAT4, NEMP1, ZNF443, ZNF563

Decreased expression (250):
TUBB6, GINS3, FERMT2, ANKRD53, PGM3, UQCRFS1, FGFRL1, FNDC4, ALAS1, CS, ATP5MC3, COPS3, AFG3L2, CDC42EP4, YWHAG, LETM1, YWHAE, IFNGR2, GGCT, AKT1, DLST, ASS1, UQCRC2, GRPEL1, TUBB4B,
SLC25A3, NWD2, AK2, CHP1, ATP5F1B, VDAC2, FH, MRPS22, CRK, LSM12, SH3GLB1, ATP5F1C, SDHB, RMDN3, POR, MIEF1, COL4A1, MT1A, MRPS17, TCP1, KIAA0232, MRPS28, SLC1A5, PRDX6, NCOA4,
GSPT1, RTL6, FURIN, SURF4, RIOK2, NRIP1, MRPL46, MRPL47, CSPG5, DLAT, CDK16, PGD, TMEM52, COX5A, MEST, EIF4G1, GCSH, AHCYL1, CAMK1, GLUD2, MRPL15, SLC25A51, NRBF2, NSDHL, SAR1A,
UQCRH, IDH3A, OPA3, EGFLAM, PLOD2, TSPAN3, TMBIM6, ETFA, CYB5A, MRPL36, GART, ZBTB42, TIMM23, ACAA2, PDHA1, DPH3, MIRLET7BHG, NAA50, DLD, MALSU1, AAR2, ILF2, MRPS7, XRCC6, AK4,
MAIP1, GCLM, UMPS, PARVA, SLC25A33, CLUH, TST, TUBB2A, NNAT, DBI, PCCA, CIB1, IMMT, SCO1, PLCXD1, HDAC4-AS1, ESYT1, HADHA, ATP5PF, VDAC1, HSDL2, KCTD20, EMC3, PTPN3, NDUFS2,
SMIM12, ACOT2, AK6, HSPA9, ELOA, MRPS11, CLDN2, PDHX, TMEM126A, TARS1, PGRMC1, MT1M, LSM1, ATP5F1A, RPL7L1, STRAP, TUFM, ECHDC3, PGM1, YPEL5, POLDIP2, NUP88, TOMM40L, PUF60, GALNT2,
WIZ, SDHAF2, GPI, PTP4A2, CCT5, MRPS18C, PIEZO1, MRAP, SLC25A44, NDUFAB1, EIF2S1, TEX261, CSPG4, COX10, IMPDH1, MRPL35, TIMM50, GLRX3, ELP5, SLC16A7, NDUFC2, CLPTM1, TMBIM1, BZW1, NDUFA6,
CYC1, LRRC41, PPIF, RTRAF, NDUFAF4, TJP2, UAP1, MRPS2, LUZP1, TSFM, HADH, MPDU1, CDC42EP2, VEGFA, ECEL1, CDC42, DUSP4, DERL1, COX7A2, RTN4, RIPK1, WSB2, FAM168B, TMEM11, ORMDL2,
TOX4, GTF3C6, DDX28, WDR77, MTA2, MGST3, HCAR2, SIK2, PRELID3B, MYCBP, SHMT1, HIPK2, TXNL4A, TYRO3, PHB1, CCNH, UQCRHL, JAGN1, NUDT15, TRMT10C, BAG3, DNAJA2, DYNLL2, GHITM, ANXA6,
G0S2, JPT2, ETF1, VCP, ABHD5, EIF3A, PPARG, ACSL1, LPIN1, FASN, AIFM2, GTF2I, PXDN, BCCIP, NDUFV2, TALDO1, ADAMTS15, MRPL39, MRPS33, C1QTNF1, NDUFB6, ACO1, DHRS7B, CD81, E2F6
